Organism: Homo sapiens
Source: DSigDB
Evidence: text mining of abstracts

Genes named with it (52):
- ERBB4 (erb-b2 receptor tyrosine kinase 4): PMID 24628946, 24258993, 22352796, 21186272, 22674190, 21439954
- EPHB2 (EPH receptor B2): PMID 22948710, 20578981, 23943608, 20179222, 22761403, 23493312
- EGF (epidermal growth factor): PMID 23296546, 22876762, 23744830, 23599172, 24366975, 21074348
- PARP2 (poly(ADP-ribose) polymerase 2): PMID 23071597, 21674127, 22006669, 21330148, 21706452, 20571878
- NR4A1 (nuclear receptor subfamily 4 group A member 1): PMID 23927972, 20798196, 20614948, 24528011, 22814315, 20156908
- ERBB2 (erb-b2 receptor tyrosine kinase 2): PMID 20857170, 24368101, 20004109, 20100635, 21992075, 21519841
- AKR1B1 (aldo-keto reductase family 1 member B): PMID 21784672, 21396844, 23748749, 23213241, 24155918, 21161326
- TP53 (tumor protein p53): PMID 23950206, 21339742, 21791570, 24487029, 23258611, 24133586
- ABCA1 (ATP binding cassette subfamily A member 1): PMID 24615495, 21499296, 21966546, 24263233, 23441129, 24487029
- COG3 (component of oligomeric golgi complex 3): PMID 24628946, 23108247, 24353011, 22178589, 22820413, 23401075
- AURKB (aurora kinase B): PMID 22955422, 24668412, 20684746, 22458639, 23437089, 23748749
- MAPK3 (mitogen-activated protein kinase 3): PMID 20457354, 21186272, 24354805, 20855960, 22745588, 24200972
- CASP3 (caspase 3): PMID 21829197, 22086611, 20571878, 24068620, 23007710, 23794518
- PIK3CD (phosphatidylinositol-4,5-bisphosphate 3-kinase catalytic subunit delta): PMID 24590635, 22294718, 21676217, 21135276, 21527065, 24075779
- CDT1 (chromatin licensing and DNA replication factor 1): PMID 20607587, 20607587, 22999386, 22414725, 21187973, 23983820
- ELF3 (E74 like ETS transcription factor 3): PMID 21402055, 19856307, 21153051, 23723125, 20571878, 21499301
- CYGB (cytoglobin): PMID 22370628, 21363997, 24041628, 21553932, 23404373, 24800949
- SH3PXD2A (SH3 and PX domains 2A): PMID 23472669, 20670419, 24518603, 24395109, 24198242, 20530274
- BCL2 (BCL2 apoptosis regulator): PMID 22621279, 21907925, 23703612, 23144237, 23519149, 22219388
- NRG1 (neuregulin 1): PMID 24492289, 23313199, 21840482, 21840482, 24097864, 23943608
- EGFR (epidermal growth factor receptor): PMID 24368101, 20100635, 22011930, 22955422, 23559153, 24743281
- FLT1 (fms related receptor tyrosine kinase 1): PMID 22146132, 20200040, 22305205, 20606083, 23440867, 20456972
- ERBB3 (erb-b2 receptor tyrosine kinase 3): PMID 24492289, 20145185, 21385943, 23313199, 21840482, 22553357
- IGHD1-7 (immunoglobulin heavy diversity 1-7): PMID 23402224, 21506905, 23852665, 23247898, 24793816, 24308017
- MTOR (mechanistic target of rapamycin kinase): PMID 23725567, 23844917, 23089982, 22686613, 22334453, 22006669
- ACIN1 (apoptotic chromatin condensation inducer 1): PMID 22844108, 20511180, 20511180, 22821509, 22821509
- CDH2 (cadherin 2): PMID 24001610, 20503407, 23519149, 24166682, 23411345, 23411345
- IGF1R (insulin like growth factor 1 receptor): PMID 24655723, 21447712, 21447712, 21368164, 21253797, 22135232
- PTEN (phosphatase and tensin homolog): PMID 24628946, 22203214, 19499221, 23089982, 23334956, 22294718
- MCL1 (MCL1 apoptosis regulator, BCL2 family member): PMID 21907925, 22357666, 20855960, 21153051, 20571878, 22219388
- EREG (epiregulin): PMID 23844917, 21339742, 24457911, 20179226, 21161326
- INS (insulin): PMID 21245432, 22202238, 23635947, 22613851, 25020520, 21653830
- CYP2C8 (cytochrome P450 family 2 subfamily C member 8): PMID 22511346, 21553932, 21553932, 21553932, 24800949, 24598282
- DDR2 (discoidin domain receptor tyrosine kinase 2): PMID 22895076, 21377448, 22295205, 24551203, 23474757, 20124457
- MAP3K1 (mitogen-activated protein kinase kinase kinase 1): PMID 23441129, 24068620, 22627808, 22990204, 21455577, 23948973
- OPTN (optineurin): PMID 20658522, 21415234, 22110198, 22658319, 23149820
- HRAS (HRas proto-oncogene, GTPase): PMID 20578981, 22811876, 23441129, 22458846, 22178589, 23519149
- FOXO3 (forkhead box O3): PMID 23233650, 21443467, 21860419, 23907131, 22709873, 21368164
- PGR (progesterone receptor): PMID 24503800, 24503803, 24367166, 23844917, 23267971, 21690228
- HLP (hyperkeratosis lenticularis perstans): PMID 22370628, 24711549, 22511346, 20684746, 20624855, 21553932
- ABCG2 (ATP binding cassette subfamily G member 2 (JR blood group)): PMID 22414725, 20231058, 21187973, 22389470, 21553932, 21553932
- PR@: PMID 24257305, 23152018, 24367166, 24158411, 24057042
- ZHX2 (zinc fingers and homeoboxes 2): PMID 23543055, 20388063, 21599629, 24107820, 23365119, 21464044
- ESR1 (estrogen receptor 1): PMID 20179241, 20597350, 23350584, 24503800, 20701607, 23227361
- ATP8A2 (ATPase phospholipid transporting 8A2): PMID 24194858, 22414725, 22003817, 20300520, 23279183, 23612964
- CBFA2T2 (CBFA2/RUNX1 partner transcriptional co-repressor 2): PMID 21482676, 23633485, 22912742, 22135232, 23948973
- VEGFA (vascular endothelial growth factor A): PMID 23725567, 21860419, 23241641, 22215104, 20388063, 21415234
- MET (MET proto-oncogene, receptor tyrosine kinase): PMID 23725567, 22552927, 24518603, 22238368, 22178589, 21252284
- SCARNA5 (small Cajal body-specific RNA 5): PMID 23060604, 24368101, 22294718, 21439954, 23399902, 19603143
- ALB (albumin): PMID 22100178, 21359953, 23451915, 21553932, 24902791, 21225019
- KDR (kinase insert domain receptor): PMID 24176518, 21510831, 23437089, 21713084, 21187479, 24133586
- SART3 (spliceosome associated factor 3, U4/U6 recycling protein): PMID 24249715, 23633485, 20581867, 23918797, 22912742

Compound: Lapatinib
